Organism: Homo sapiens
Source: Harmonizome
curated annotations of genes with biological processes

ADCY6, DRD1, DRD5, GNB1, GNG2, NR4A3 (response to catecholamine; Any process that results in a change in state or activity of a cell or an organism (in terms of movement, secretion, enzyme production, gene expression, etc.) as a result of a catecholamine stimulus. A catecholamine is any of a group of biogenic amines that includes 4-(2-aminoethyl)pyrocatechol [4-(2-aminoethyl)benzene-1,2-diol] and derivatives formed by substitution. (Gene Ontology, GO_0071869))
PRMT5 (peptidyl-arginine N-methylation; The addition of a methyl group onto a nitrogen atom of an arginine residue in a protein. (Gene Ontology, GO_0035246))
DCC, FGF13, PTPRS, ULK1, ULK2 (negative regulation of collateral sprouting; Any process that stops, prevents, or reduces the frequency, rate or extent of collateral sprouting. (Gene Ontology, GO_0048671))
CEL, CLEC12B, OR51E2 (melanocyte proliferation; The multiplication or reproduction of melanocytes, resulting in the expansion of a cell population. A melanocyte is a pigment cell derived from the neural crest. It contains melanin-filled pigment granules, which give a brown to black appearance. (Gene Ontology, GO_0097325))
CD34, PECAM1 (glomerular endothelium development; The process whose specific outcome is the progression of the glomerular endothelium over time, from its formation to the mature structure. The glomerular endothelium is an epithelial tissue that covers the internal surfaces of the glomerulus. (Gene Ontology, GO_0072011))
FYN (cellular response to glycine)
ABCB11 (canalicular bile acid transport; Catalysis of the transfer of bile acid from one side of a hepatocyte plasma membrane into a bile canaliculus. Bile canaliculi are the thin tubes formed by hepatocyte membranes. Bile acids are any of a group of steroid carboxylic acids occurring in bile, where they are present as the sodium salts of their amides with glycine or taurine. (Gene Ontology, GO_0015722))
CAD ('de novo' UMP biosynthetic process; The chemical reactions and pathways resulting in the formation of UMP, uridine monophosphate, starting with the synthesis of (S)-dihydroorotate from bicarbonate; UMP biosynthesis may either occur via reduction by quinone, NAD(+) or oxygen. (Gene Ontology, GO_0044205))
CHKB, CKM, CKMT1A, CKMT2 (phosphocreatine metabolic process; The chemical reactions and pathways involving phosphocreatine, a phosphagen of creatine present in high concentration in striated muscle which is synthesized and broken down by creatine phosphokinase to buffer ATP concentration. It acts as an immediate energy reserve for muscle. (Gene Ontology, GO_0006603))
CENPE (microtubule plus-end directed mitotic chromosome migration)
CMTR1, CMTR2, NCBP1, RAMAC, RNGTT, RNMT (7-methylguanosine RNA capping; The sequence of enzymatic reactions by which the 5' cap structure, an inverted 7-methylguanosine linked via a 5'-5' triphosphate bridge (m7G(5')ppp(5')X) to the first transcribed residue, is added to a nascent transcript. (Gene Ontology, GO_0009452))
AQP11, HNF1B, MEF2C, MTSS1, OXSR1, TFAP2B (nephron tubule development; The progression of a nephron tubule over time, from its initial formation to the mature structure. A nephron tubule is an epithelial tube that is part of the nephron, the functional part of the kidney. (Gene Ontology, GO_0072080))
PLA2G4A (phosphatidylglycerol catabolic process)
RALB (regulation of vesicle docking)
PARN, PDE12, TOE1, TRIR, XRN1 (RNA phosphodiester bond hydrolysis, exonucleolytic; The chemical reactions and pathways involving the hydrolysis of terminal 3',5'-phosphodiester bonds in one or two strands of ribonucleotides. (Gene Ontology, GO_0090503))
PTHLH, RFLNA, RFLNB (negative regulation of chondrocyte development)
TENT2 (negative regulation of miRNA catabolic process)
NOTCH1, SHOX2 (cardiac right atrium morphogenesis; The process in which the right cardiac atrium is generated and organized. (Gene Ontology, GO_0003213))
BMP4, CTNNBIP1, NFIB, PHF14, WNT5A (negative regulation of mesenchymal cell proliferation; Any process that decreases the frequency, rate or extent of mesenchymal cell proliferation. A mesenchymal cell is a cell that normally gives rise to other cells that are organized as three-dimensional masses, rather than sheets. (Gene Ontology, GO_0072201))
CLN3, CPTP, NPC2, PLTP, PSAP, SLC52A1 (glycolipid transport; The directed movement of glycolipids, compounds containing (usually) 1-4 linked monosaccharide residues joined by a glycosyl linkage to a lipid, into, out of or within a cell, or between cells, by means of some agent such as a transporter or pore. (Gene Ontology, GO_0046836))
PRMT6 (peptidyl-arginine methylation, to asymmetrical-dimethyl arginine; The process of methylation of peptidyl-arginine to form peptidyl-N(omega),N(omega)-dimethyl-L-arginine. (Gene Ontology, GO_0019919))
CD300A, HSPH1, IL12A, IL12B, IL23A, IL23R (regulation of NK T cell activation; Any process that modulates the frequency, rate or extent of natural killer T cell activation. (Gene Ontology, GO_0051133))
BCHE (cocaine metabolic process; The chemical reactions and pathways involving cocaine, an alkaloid obtained from the dried leaves of the shrub Erythroxylon coca. It is a cerebral stimulant and narcotic. (Gene Ontology, GO_0050783))
BMP5, BMP7, FGFR2, WNT7B (labyrinthine layer morphogenesis; The process in which the labyrinthine layer of the placenta is generated and organized. (Gene Ontology, GO_0060713))
CLEC6A, CLEC7A (detection of yeast)
FGF10 (urothelial cell proliferation; The multiplication or reproduction of urothelial cells, resulting in the expansion of a cell population. Urothelial cells make up a layer of transitional epithelium in the wall of the bladder, ureter, and renal pelvis, external to the lamina propria. (Gene Ontology, GO_0050674))
MAN1A1, MAN1A2, MAN1C1 (Golgi apparatus mannose trimming)
SPI1 (negative regulation of neutrophil degranulation; Any process that stops, prevents, or reduces the rate of neutrophil degranulation. (Gene Ontology, GO_0043314))
TOX (CD8-positive, alpha-beta T cell lineage commitment; The process in which an immature T cell becomes committed to becoming a CD8-positive, alpha-beta T cell. (Gene Ontology, GO_0043375))
TRPV3 (negative regulation of hair cycle; Any process that stops, prevents, or reduces the frequency, rate or extent of the cyclical phases of growth (anagen), regression (catagen), quiescence (telogen), and shedding (exogen) in the life of a hair. (Gene Ontology, GO_0042636))

Collection: GO Biological Process Annotations 2023
